GO term: carnitine transport
Species: Danio rerio
Database: Gene Ontology annotations
Description: The directed movement of carnitine into, out of or within a cell, or between cells, by means of some agent such as a transporter or pore. Carnitine is a compound that participates in the transfer of acyl groups across the inner mitochondrial membrane.
Identifier: GO:0015879
Synonyms: vitamin Bt transport
Parent terms: is a amino-acid betaine transport
Child terms with annotated genes: (R)-carnitine transport (1); carnitine transmembrane transport (2)
Aspect: biological process
Evidence codes: IDA direct assay; IEA electronic annotation

Genes annotated directly (1):
- slc22a5 (solute carrier family 22 member 5): acts upstream of or within, IDA PMID:25746775 | involved in, IEA

Further genes annotated to more specific terms (1):
- slc6a14 (solute carrier family 6 member 14)
